Organism: Sus scrofa
Source: Gene Ontology annotations
Aspect: molecular function
Evidence codes: IBA biological aspect of ancestor; IEA electronic annotation

Genes annotated directly (3):
- ETF1 (eukaryotic translation termination factor 1): enables, IBA
- MTRF1: enables, IEA
- MTRF1L: enables, IEA

GO term: translation release factor activity, codon specific
A translation release factor that is specific for one or more particular termination codons; acts at the ribosomal A-site and require polypeptidyl-tRNA at the P-site.
Identifier: GO:0016149
Parent terms: is a translation release factor activity
